# CCT251236

Organism: Homo sapiens
Source: Probes & Drugs

Targets (4):
- BRAF (B-Raf proto-oncogene, serine/threonine kinase): biochemical pActivity 5.54
- GSK3B (glycogen synthase kinase 3 beta): cellular pActivity 5.92
- HSF1 (heat shock transcription factor 1): biochemical pActivity 8.15; cellular pActivity 7.72
- PIR (pirin): biochemical pActivity 7.36; cellular pActivity 7.55
